EMG1 (Homo sapiens): relations recorded in curated interaction databases

EMG1 interacts with AATF (BioGRID) [PMID 31363146]; ADARB1 (BioGRID) [PMID 32433965]; AHR (BioGRID) [PMID 33961781]; ANLN (BioGRID) [PMID 33961781]; ANXA3 (IntAct/HPRD) [PMID 16169070]; AP5B1 (HPRD) [PMID 16189514]; APP (BioGRID) [PMID 21832049]; ARHGAP26 (IntAct/BioGRID) [PMID 32203420]; ATG16L1 (BioGRID) [PMID 30196744]; BRD3 (BioGRID) [PMID 30554943]; BRD4 (BioGRID) [PMID 30554943]; BSG (HPRD) [PMID 16189514]; BTRC (BioGRID) [PMID 25900982]; BYSL (BioGRID) [PMID 22939629]; CCDC185 (HPRD) [PMID 16189514]; CEP290 (IntAct/BioGRID) [PMID 26638075]; CEP55 (IntAct) [PMID 31515488]; CFTR (IntAct) [PMID 35156780]; CIT (BioGRID) [PMID 31586073]; COPS5 (BioGRID) [PMID 31950832]; CTSE (IntAct/HPRD) [PMID 16169070]; CYP1A1 (IntAct/BioGRID) [PMID 28514442]; DCPS (BioGRID) [PMID 29478914]; DDA1 (BioGRID) [PMID 37689310]; DNAJC9 (BioGRID) [PMID 33957083].
EMG1 interacts with E2F4 (BioGRID) [PMID 35253629]; ECT2 (BioGRID) [PMID 31586073]; EED (BioGRID) [PMID 24457600]; EFTUD2 (BioGRID) [PMID 28515276]; EMC2 (IntAct/BioGRID) [PMID 26496610]; ENKD1 (HPRD) [PMID 16189514]; ESR1 (IntAct/BioGRID) [PMID 31527615]; ESR2 (BioGRID) [PMID 29509190]; EZH2 (BioGRID) [PMID 36517590]; FAM74A4 (IntAct/BioGRID) [PMID 25416956]; FAM74A6 (IntAct) [PMID 25416956]; FAM98A (BioGRID) [PMID 34133714]; FN1 (IntAct/BioGRID) [PMID 19738201]; FNDC11 (HPRD) [PMID 16189514]; GEM (HPRD) [PMID 16189514]; GFAP (HPRD) [PMID 16189514]; GLDC (BioGRID) [PMID 34244482]; GOLGA7 (BioGRID) [PMID 33961781]; H3C1 (IntAct/BioGRID) [PMID 29568061, 36089195]; H3C10 (IntAct/BioGRID) [PMID 29568061, 36089195]; H3C11 (IntAct/BioGRID) [PMID 29568061, 36089195]; H3C12 (IntAct/BioGRID) [PMID 29568061, 36089195]; H3C2 (IntAct/BioGRID) [PMID 29568061, 36089195]; H3C3 (IntAct/BioGRID) [PMID 29568061, 36089195]; H3C4 (IntAct/BioGRID) [PMID 29568061, 36089195].
EMG1 interacts with H3C6 (IntAct/BioGRID) [PMID 29568061, 36089195]; H3C7 (IntAct/BioGRID) [PMID 29568061, 36089195]; H3C8 (IntAct/BioGRID) [PMID 29568061, 36089195]; HABP4 (BioGRID) [PMID 28695742]; HECW2 (BioGRID) [PMID 24163370]; HIVEP1 (IntAct/HPRD) [PMID 16169070]; HNF4A (BIND) [PMID 14988562]; HSD3B7 (IntAct/BioGRID) [PMID 32296183]; ICE2 (BioGRID) [PMID 33961781]; IFI16 (IntAct/BioGRID) [PMID 25665578, 25693804]; IL7R (BioGRID) [PMID 23151878]; IPO4 (BioGRID) [PMID 35271311]; IPO5 (BioGRID) [PMID 35271311]; JUN (IntAct) [PMID 25609649]; KHDRBS1 (IntAct/BioGRID/HPRD) [PMID 16169070]; KIF20A (BioGRID) [PMID 31586073]; LINGO2 (BioGRID) [PMID 33961781]; MCPH1 (BioGRID) [PMID 29150431]; MILR1 (BioGRID) [PMID 33961781]; MYC (BioGRID) [PMID 36424410]; NAA80 (IntAct/HPRD) [PMID 16169070]; NANOG (BioGRID) [PMID 26687479]; NEDD8 (IntAct) [PMID 18274552]; NFX1 (BioGRID) [PMID 31059266]; NOC4L (BioGRID) [PMID 35271311].
EMG1 interacts with NOP14 (BioGRID) [PMID 35271311]; NPM1 (IntAct/BioGRID) [PMID 26496610]; NUPR1 (BioGRID) [PMID 32780723]; OBSL1 (BioGRID) [PMID 24711643]; ONECUT1 (BIND) [PMID 14988562]; PAK5 (HPRD) [PMID 16189514]; PARP1 (BioGRID) [PMID 35013556]; PCBP1 (HPRD) [PMID 16713569]; PHB1 (BioGRID) [PMID 27025967]; POU5F1 (BioGRID) [PMID 26687479]; PRC1 (BioGRID) [PMID 31586073, 34133714]; PRKCA (HPRD) [PMID 8940095]; PRKCB (HPRD) [PMID 8940095]; PRKCZ (HPRD) [PMID 8940095]; PRPF8 (BioGRID) [PMID 28515276]; PSMB7 (IntAct/HPRD) [PMID 16169070]; PSME1 (IntAct/HPRD) [PMID 16169070]; PSMF1 (HPRD) [PMID 16189514]; RANBP9 (BioGRID) [PMID 35833506]; RARA (BioGRID) [PMID 26496610]; RET (HPRD) [PMID 12176011]; RIGI (BioGRID) [PMID 32513696]; RPA1 (BioGRID) [PMID 24332808]; RPA2 (BioGRID) [PMID 24332808]; RPA3 (BioGRID) [PMID 24332808].
EMG1 interacts with RPL10 (IntAct/BioGRID) [PMID 26496610]; RPS6 (BIND) [PMID 12586835]; RTN1 (BioGRID) [PMID 33961781]; RUNX1 (BioGRID) [PMID 28533407]; SERBP1 (BioGRID) [PMID 28695742, 33961781]; SH2B2 (HPRD) [PMID 15946664]; SLC25A38 (IntAct/BioGRID/HPRD) [PMID 16169070]; SLX9 (BioGRID) [PMID 34780483]; SMURF1 (BioGRID) [PMID 34662580]; SOX2 (BioGRID) [PMID 34732716]; SPP1 (HPRD) [PMID 16189514]; STAU1 (BioGRID) [PMID 29395067]; SUMO2 (BioGRID) [PMID 32786267]; TBK1 (BioGRID) [PMID 37506885]; TCF4 (BioGRID) [PMID 33961781]; TGOLN2 (BioGRID) [PMID 35696571]; TIMM21 (BioGRID) [PMID 33961781]; TPM2 (HPRD) [PMID 10359609]; TRIM67 (BioGRID) [PMID 36215168]; UBE2I (HPRD) [PMID 16189514]; UBQLN4 (HPRD) [PMID 16713569]; WIF1 (BioGRID) [PMID 33961781]; WWP2 (HPRD) [PMID 16189514]; ZC3H18 (BioGRID) [PMID 29298432]; ZCCHC9 (BioGRID) [PMID 34133714].
EMG1 interacts with ZNF106 (BioGRID) [PMID 33961781]; ZNF165 (HPRD) [PMID 16189514]; ZNF768 (IntAct/BioGRID) [PMID 32296183]; ZRANB1 (BioGRID) [PMID 35944360].